# Smooth Muscle cell:Adipose Tissue

Organism: Homo sapiens
Source: Enrichr library CellMarker Augmented 2021
Set type: marker genes of a cell type
Resource: http://biocc.hrbmu.edu.cn/CellMarker/

Genes (98):
- SELP (selectin P)
- FGD5 (FYVE, RhoGEF and PH domain containing 5)
- ERG (ETS transcription factor ERG)
- ITIH5 (inter-alpha-trypsin inhibitor heavy chain 5)
- APLNR (apelin receptor)
- PCDH12 (protocadherin 12)
- ADGRL4 (adhesion G protein-coupled receptor L4)
- CD93 (CD93 molecule)
- ZNF366 (zinc finger protein 366)
- COL15A1 (collagen type XV alpha 1 chain)
- PDE2A (phosphodiesterase 2A)
- DYSF (dysferlin)
- SHE (Src homology 2 domain containing E)
- MCAM (melanoma cell adhesion molecule)
- CCL21 (C-C motif chemokine ligand 21)
- LIMS2 (LIM zinc finger domain containing 2)
- SOX17 (SRY-box transcription factor 17)
- CDH5 (cadherin 5)
- ECSCR (endothelial cell surface expressed chemotaxis and apoptosis regulator)
- COX4I2 (cytochrome c oxidase subunit 4I2)
- ZEB2 (zinc finger E-box binding homeobox 2)
- GIMAP6 (GTPase, IMAP family member 6)
- STAB1 (stabilin 1)
- MS4A6A (membrane spanning 4-domains A6A)
- TDRD10 (tudor domain containing 10)
- ADAMTS4 (ADAM metallopeptidase with thrombospondin type 1 motif 4)
- GPR4 (G protein-coupled receptor 4)
- FHL5 (four and a half LIM domains 5)
- SPARCL1 (SPARC like 1)
- EMCN (endomucin)
- CALCRL (calcitonin receptor like receptor)
- MRC1 (mannose receptor C-type 1)
- RHOJ (ras homolog family member J)
- CLEC1A (C-type lectin domain family 1 member A)
- GJA4 (gap junction protein alpha 4)
- S1PR1 (sphingosine-1-phosphate receptor 1)
- ANGPT2 (angiopoietin 2)
- GALNT15 (polypeptide N-acetylgalactosaminyltransferase 15)
- GPIHBP1 (glycosylphosphatidylinositol anchored high density lipoprotein binding protein 1)
- MYH11 (myosin heavy chain 11)
- GIMAP8 (GTPase, IMAP family member 8)
- C1QA (complement C1q A chain)
- CFH (complement factor H)
- C1QTNF5 (C1q and TNF related 5)
- PLVAP (plasmalemma vesicle associated protein)
- RNASE1 (ribonuclease A family member 1, pancreatic)
- ADCY4 (adenylate cyclase 4)
- MGP (matrix Gla protein)
- A2M (alpha-2-macroglobulin)
- CD34 (CD34 molecule)
- FAM107A (family with sequence similarity 107 member A)
- ENG (endoglin)
- SCARF1 (scavenger receptor class F member 1)
- LRRC32 (leucine rich repeat containing 32)
- CYYR1 (cysteine and tyrosine rich 1)
- TNS1 (tensin 1)
- ACKR1 (atypical chemokine receptor 1 (Duffy blood group))
- PTPRB (protein tyrosine phosphatase receptor type B)
- VSIG4 (V-set and immunoglobulin domain containing 4)
- KDR (kinase insert domain receptor)
- GGT5 (gamma-glutamyltransferase 5)
- TLR4 (toll like receptor 4)
- SELE (selectin E)
- PECAM1 (platelet and endothelial cell adhesion molecule 1)
- LAMA4 (laminin subunit alpha 4)
- VWF (von Willebrand factor)
- ROBO4 (roundabout guidance receptor 4)
- AQP1 (aquaporin 1 (Colton blood group))
- CCL14 (C-C motif chemokine ligand 14)
- ESAM (endothelial cell adhesion molecule)
- IGFBP7 (insulin like growth factor binding protein 7)
- GIMAP4 (GTPase, IMAP family member 4)
- BCL6B (BCL6B transcription repressor)
- BGN (biglycan)
- C7 (complement C7)
- ARHGEF15 (Rho guanine nucleotide exchange factor 15)
- LYVE1 (lymphatic vessel endothelial hyaluronan receptor 1)
- CLDN5 (claudin 5)
- NOTCH4 (notch receptor 4)
- TIE1 (tyrosine kinase with immunoglobulin like and EGF like domains 1)
- ACVRL1 (activin A receptor like type 1)
- FABP4 (fatty acid binding protein 4)
- CLEC14A (C-type lectin domain containing 14A)
- PODN (podocan)
- MMRN2 (multimerin 2)
- TEK (TEK receptor tyrosine kinase)
- SPARC (secreted protein acidic and cysteine rich)
- MYCT1 (MYC target 1)
- MMRN1 (multimerin 1)
- C1QC (complement C1q C chain)
- ABCA8 (ATP binding cassette subfamily A member 8)
- C1QB (complement C1q B chain)
- RAMP3 (receptor activity modifying protein 3)
- ADGRF5 (adhesion G protein-coupled receptor F5)
- DCN (decorin)
- BMX (BMX non-receptor tyrosine kinase)
- SHROOM4 (shroom family member 4)
- FLT1 (fms related receptor tyrosine kinase 1)
